Organism: Macaca mulatta
Source: Gene Ontology annotations
Aspect: biological process
Evidence codes: IEA electronic annotation; ISS sequence or structural similarity

Genes annotated directly (3):
- APOE (apolipoprotein E): involved in, IEA; ISS
- ROCK1 (Rho associated coiled-coil containing protein kinase 1): involved in, IEA
- TREM2 (triggering receptor expressed on myeloid cells 2): involved in, IEA

GO term: positive regulation of amyloid-beta clearance
Any process that activates or increases the frequency, rate or extent of amyloid-beta clearance.
Identifier: GO:1900223
Synonyms: positive regulation of beta-amyloid clearance; up regulation of beta-amyloid clearance; up-regulation of beta-amyloid clearance; upregulation of beta-amyloid clearance
Parent terms: is a positive regulation of multicellular organismal process; is a regulation of amyloid-beta clearance
Regulates: positively regulates amyloid-beta clearance
